Organism: Homo sapiens
Source: ChEA3 tissue library, innate immunity
Content: genes co-expressed with the factor in samples of this tissue

Co-expressed genes (300):
ZNF181 PRKAB2 EFCAB7 SPIN1 DHX40 CEP290 ZNF286A PCNX4 PJA2 EXOC5 ZNF354C SEPTIN7 MARCHF6 RSBN1 MATR3 PDS5B YWHAZ ACBD5 SCRN3 PTPN11 RAB6A ZNF558 GLRA2 TM9SF3 ATP8A1
CLCN3 PCMTD2 EPB41L5 FER MARK1 GSK3B RNF20 SPAST AASDHPPT AP2B1 HACE1 FBXW11 ZKSCAN1 MSL1 HLTF RNF180 ZNF664 SEPTIN2 AMER2 ZNF521 KATNAL1 BOD1L1 DDX6 IDS NSD3
PARD3B KLHL9 CSDE1 WDR27 ARPP21 ANKRD50 IFT70A SCAMP1 EIF4G3 SLC30A9 ALKBH8 CASD1 IPO9 MAP3K9 SLC12A2 EGLN1 RPRD1A XPR1 TET1 COPG2 ATAD1 PLEKHG1 ABI2 KLHL42 TOP2B
ATL1 TPR MTX3 USP47 DYNC1LI2 AKT3 SEC63 QKI KDM3A PPP2R5E TTC3 SNAPC3 DLG3 ZNF25 LSM14A FNBP1L FBXO11 ARMCX4 PRKCI NONO TRIM2 SPTBN1 NUCKS1 KRAS GAB1
NF1 TP53BP1 MRFAP1L1 NKAPD1 NLGN4X ERBIN ROBO1 NAP1L1 PPP1CB CACNA2D2 MAP9 RP11-382A20.3 ZFP28 TRIM23 NCBP2 TCAF1 CBX1 CXADR CANX CETN3 DENND5B TMEM14A ZNF292 KLHL1 ZC3H13
RCN2 ZNF12 HTATSF1 KIF3A ZNHIT6 ZNF770 ANKRD26 APP PIP4K2B KIFAP3 SMARCC2 PGAP4 ZMYND11 UACA ZNF606 PNMA2 MYH10 TMCC1 HMGN1 CASK PFN2 PAFAH1B1 RUFY3 SEPTIN11 MAP1B
FBXO45 DENR GPM6B IFT172 MYEF2 ZFYVE9 USP22 FAT1 CREBZF ANK2 KCTD3 MACIR CNTNAP2 ADGRL3 ENAH RBFOX2 ADGRL2 KIF1B KLF7 DYNC1H1 BICD1 FGF11 TMEM65 SACS LIX1L
LNPK KIF5C CEP97 SYT11 CCDC102B MAPK10 CASC3 PCDHB2 AFDN NOS1AP ERC1 MAP2 ATRX SGCB P4HA1 FBN3 PTPN21 TRPC1 ADGRB3 DCLK1 ZNF334 NDFIP1 MCC VGLL4 ZNF608
PHF14 PCDHB10 PPFIA2 ARHGAP35 TMEFF1 KIF21A SNPH CDH2 HNRNPDL TMTC4 PTPRG LRRC7 ARMCX3 GSPT2 PGAP1 DENND2A SERINC1 FZD3 SOX11 FAM168A OGA PCDHGB7 UBE3A MAGI3 RFX3
MBOAT2 PPP1R3C KIAA0408 DACH1 BTF3L4 AGAP1 ZIC1 IRS1 PAX3 TMEM178B NR2F2 NREP RUNX1T1 YES1 ABCA3 GOLGA2P10 FEZ1 CDC42BPA PREPL PEG3 B3GALNT1 STOX2 PPP2R2B CTNND2 GPRASP1
FAM199X KLF12 WASF3 ARL10 VANGL2 SEMA6A SMC3 SCRN1 SDK1 ZFHX4 ARFGEF3 CNTN4 TRIM9 GRIA3 HSDL1 RCN1 SOX9 TRIB2 GXYLT1 FUT9 PHF6 DZIP1 SLC35F1 TNIK PPP1R9A
RAB9B NFE2L1 PTPN13 POU3F3 ZFP90 ATP9A TTBK1 ERC2 NADK2 LRRC4C SCHIP1 ZNF260 C22orf46P KIF5A NALF1 RP3-403A15.5 KIAA1549L SMARCA1 ZNF536 CNN3 ERBB4 TSPYL4 ZNF532 TMEM106B POU3F2

Transcription factor: JRKL (JRK like)
